Thymus Hyperplasia
Homo sapiens, Rat Genome Database disease ontology annotations

Enlargement of the thymus. A condition described in the late 1940's and 1950's as pathological thymic hypertrophy was status thymolymphaticus and was treated with radiotherapy. Unnecessary removal of the thymus was also practiced. It later became apparent that the thymus undergoes normal physiological hypertrophy, reaching a maximum at puberty and involuting thereafter. The concept of status thymolymphaticus has been abandoned. Thymus hyperplasia is present in two thirds of all patients with myasthenia gravis. (From Segen, Dictionary of Modern Medicine, 1992; Cecil Textbook of Medicine, 19th ed, p1486)

Identifier: DOID:9004911
Synonyms: Hyperplasia of Thymus Gland; Thymic Hyperplasia; Thymic Hyperplasias; Thymus Gland Hyperplasia; Thymus Gland Hyperplasias
Parent terms: is a thymus gland disease
Evidence codes: ISO sequence orthology

Genes annotated directly (1):
- FOXN1 (forkhead box N1): ISO PMID:26931321
